PRRX2 (paired related homeobox 2)
Homo sapiens, ChEA3 tissue library, adipose

Content: genes co-expressed with the factor in samples of this tissue

Co-expressed genes (300):
SAMD11, VASN, GLI2, FMN2, LMO7, TPM2, NPAS1, BRSK1, KRT7, DOK4, CCDC74B, NGF, CKAP4, NAB2, C12orf75, GREM2, TNFRSF12A, CALU, TMEM200A, SCARF2, FLNC, KCTD17, MICAL2, RAB34, CCDC74A,
WDR1, EXT1, NCS1, ULBP2, CDH2, FZD7, PDLIM4, SNX25, ERCC2, PDLIM7, KAZALD1, FOXL1, TLCD3A, DDAH1, SMPD1, COL16A1, NUDT11, PFKP, LOXL3, REXO2, QSOX1, CERCAM, MANF, SLC35A2, SLC35B2,
EVA1A, HOMER3, SYDE1, ARSJ, FZD8, IFNWP19, ARSB, GREM1, RELL2, IER5L, SCUBE3, CLCF1, MYDGF, P3H3, POFUT2, AHRR, MBOAT7, CHPF2, BASP1, CHST14, FOXC2, TRPC4, FKRP, LRRC42, CCIN,
ARMCX2, SEC61A1, NAT14, SEC13, B3GNT9, WNK4, MARCHF4, ZNF668, TRPV4, ID3, RAB3B, PLOD1, MBOAT2, GPSM1, PLIN3, SERP2, RAB11FIP5, PDLIM2, LOXL1, BDNF, BDKRB1, SH3BP4, HS3ST3A1, CMKLR2, KRT33B,
CANT1, CPLANE2, SPHK1, PVR, P4HA3, EFEMP2, FEZ1, DDOST, GPR176, SERPINH1, TAX1BP3, FSCN1, KIF3C, DBN1, MARVELD1, CLEC11A, VEGFC, CCNE1, SLC1A1, FKBP10, P3H4, P4HA1, ZNF408, NIBAN2, PYCR1,
POGLUT2, KLF16, LMAN2, KCNQ5, BAX, APCDD1L, P3H1, MCHR1, FOXD1, CDH11, PENK, TOR1A, SACK1G, TMEM240, TIMP1, FN1, CTPS1, LOXL2, JPT1, TGFB1I1, EDIL3, LRP12, GALNT10, C11orf24, DRAP1,
ITGA5, P4HA2, GSDME, HHIPL1, ACTG1, PPP1R14B, AP2S1, GPX8, IKBIP, SELENOM, SSX2IP, C9orf50, MTHFD1L, CBARP, MSANTD3, AFAP1, KCTD5, ELK1, RAB33A, PPME1, TPBG, GARS1, SLC16A3, TMEM115, PRAF2,
UGDH, ARSI, SEC24D, COL1A2, NACC1, ANKRD37, MEAK7, UBE2S, CHAC1, TAFA5, TAGLN, C8orf88, CLIC3, OXTR, CALR, ARPC1B, NTMT1, YIF1B, RAI14, STT3A, TPM4, BAMBI, DAPK3, AJUBA, FTSJ1,
SSTR1, RCN3, ELOVL4, EMP3, P4HB, CDR2L, MPG, SH3GL1, HK1, PRPS1, SULF1, MARS1, PTK7, CREB3L1, SERPINE2, YIPF5, SERPINB7, PLOD3, COPG1, FNDC10, SLC39A13, GLTP, NXN, MMP14, DACT1,
LRRC59, RIN1, ADAMTS6, TMEM250, SYNJ2, OXCT2P1, MAGED1, PPP1R3C, HIF1A, MGAT4B, ATP8B2, EVA1B, NRSN2, YIPF2, RPL17P50, EXT2, PTGES, MIF, MFAP2, EXTL1, SHROOM3, ZMYND19, MEX3B, SARDH, KCNK2,
ACAN, LPCAT1, SIRT6, STX1A, KTI12, MAMSTR, SPEG, VKORC1, TOMM34, NCDN, EN1, ADAMTSL1, PLPP4, SH3BP5L, EMILIN1, ALPK2, ZNF425, CLSTN1, NREP, TUBB3, MEIS3, PCDHGB4, RUSC2, PCDHGA11, SLC7A1,
ALDH18A1, MAP1A, FZD1, SPINDOC, LRRC8E, TMEM263, PLEK2, PLXNA1, MXRA8, PODNL1, DEPDC7, SLC6A9, KIF7, CNTNAP1, COL13A1, GRIN2D, COL1A1, TXNDC5, TMED3, CARM1, COMT, THAP10, B3GALT6, TUSC3, AXL
